Organism: Canis lupus familiaris
Source: Gene Ontology annotations
Aspect: biological process
Evidence codes: IBA biological aspect of ancestor; IEA electronic annotation

Genes annotated directly (2):
- G3BP2: involved in, IBA; IEA
- PRRC2C (proline rich coiled-coil 2C): involved in, IBA; IEA

Genes annotated directly: involved in, IBA (4):
- A0A8I3PDC8
- DDX6 (DEAD-box helicase 6)
- LOC119865722 (YTH domain-containing family protein 1-like)
- LOC479071 (probable ATP-dependent RNA helicase DDX6)

Genes annotated directly: involved in, IEA (12):
CSDE1, DYNC1H1, GRB7, HECA, LSM14A, ATXN2, EIF2S1, C9orf72, ATXN2L, TIA1, CIRBP, DAZAP2

GO term: cytoplasmic stress granule assembly
The aggregation, arrangement and bonding together of proteins and RNA molecules to form a cytoplasmic stress granule.
Identifier: GO:0034063
Parent terms: is a membraneless organelle assembly
